# miR-1

Organism: Homo sapiens
Source: LncTarD

Negatively regulated targets (1):
- MALAT1 (metastasis associated lung adenocarcinoma transcript 1): Breast cancer, sponge, tumor-suppressive function(+); PMID 26275461
